Organism: Mus musculus
Source: Alliance of Genome Resources disease annotations
Evidence codes: IEA electronic annotation

Associated genes (2):
- C4a (complement C4A): implicated via orthology, IEA based on C4B (Hsa)
- C4b (complement C4B): implicated via orthology, IEA based on C4B (Hsa)

Disease: complement component 4B deficiency
A complement deficiency that is characterized by recurrent bacterial infections, caused by C4B deficiency.
Identifier: DOID:0060298
Synonyms: C4BD; C4B DEFICIENCY
Parent terms: is a complement deficiency
